Organism: Homo sapiens
Source: miEAA, GO Annotations indirect mature

microRNAs (56):
- hsa-miR-10a-3p
- hsa-miR-1275
- hsa-miR-1296-3p
- hsa-miR-1321
- hsa-miR-2276-5p
- hsa-miR-302c-5p
- hsa-miR-339-5p
- hsa-miR-3679-3p
- hsa-miR-3925-3p
- hsa-miR-4271
- hsa-miR-4428
- hsa-miR-4433a-3p
- hsa-miR-4433b-3p
- hsa-miR-4446-5p
- hsa-miR-4447
- hsa-miR-4472
- hsa-miR-4481
- hsa-miR-4510
- hsa-miR-4525
- hsa-miR-4533
- hsa-miR-4665-5p
- hsa-miR-4723-5p
- hsa-miR-4725-3p
- hsa-miR-4739
- hsa-miR-4745-5p
- hsa-miR-4747-5p
- hsa-miR-4756-5p
- hsa-miR-4779
- hsa-miR-495-3p
- hsa-miR-5010-5p
- hsa-miR-5196-5p
- hsa-miR-552-5p
- hsa-miR-5584-3p
- hsa-miR-5688
- hsa-miR-5698
- hsa-miR-6127
- hsa-miR-6129
- hsa-miR-6130
- hsa-miR-6133
- hsa-miR-625-5p
- hsa-miR-642a-5p
- hsa-miR-665
- hsa-miR-6748-3p
- hsa-miR-6758-5p
- hsa-miR-6780b-5p
- hsa-miR-6783-5p
- hsa-miR-6825-5p
- hsa-miR-6870-5p
- hsa-miR-6873-5p
- hsa-miR-6892-3p
- hsa-miR-7-1-3p
- hsa-miR-7-2-3p
- hsa-miR-7106-5p
- hsa-miR-7111-5p
- hsa-miR-765
- hsa-miR-766-3p

microRNA set: forebrain dorsal/ventral pattern formation (GO:0021798)
